# capillary hemangioma

Organism: Homo sapiens
Source: Rat Genome Database disease ontology annotations
Evidence codes: IAGP association of genotype and phenotype; IEP expression pattern

A hemangioma that is characterized by the presence of capillary-sized vascular channels without prominent epithelioid endothelial cells.

Genes annotated directly (15):
- ASXL2 (ASXL transcriptional regulator 2): IAGP from ClinVar PMID:27693232
- BCOR (BCL6 corepressor): IAGP from ClinVar
- BMP2 (bone morphogenetic protein 2): IAGP from ClinVar
- CCN1 (cellular communication network factor 1): disease progression, IEP PMID:33587560
- EP300 (EP300 lysine acetyltransferase): IAGP from ClinVar PMID:25741868
- FGD1 (FYVE, RhoGEF and PH domain containing 1): IAGP from ClinVar PMID:25741868
- H3-3A (H3.3 histone A): IAGP from ClinVar PMID:25741868
- KAT6A (lysine acetyltransferase 6A): IAGP from ClinVar PMID:25741868
- KIF1A (kinesin family member 1A): IAGP from ClinVar PMID:25741868
- NPC1 (NPC intracellular cholesterol transporter 1): IAGP from ClinVar PMID:25741868
- OGT (O-linked N-acetylglucosamine (GlcNAc) transferase): IAGP from ClinVar PMID:25741868
- PIK3CA (phosphatidylinositol-4,5-bisphosphate 3-kinase catalytic subunit alpha): IAGP from ClinVar PMID:25741868
- PTPN11 (protein tyrosine phosphatase non-receptor type 11): IAGP from ClinVar PMID:11704759
- SLC17A5 (solute carrier family 17 member 5): IAGP from ClinVar
- TRIT1 (tRNA isopentenyltransferase 1): IAGP from ClinVar PMID:25741868

Further genes annotated to more specific terms (24):
ANTXR1, BRAF, BRD4, CCND1, CFTR, CXCR4, DLL4, EIF2AK4, EPAS1, FAT4, FLT4, HEY1, HIF1A, KDR, KMT5A, MAP3K3, MMP3, MYH9, NDRG1, NOTCH4, SLC18A1, SLC2A1, VEGFA, VHL

Identifier: DOID:2725
Synonyms: capillary haemangioma; capillary hemangiomas; cellular hemangioma of infancy; congenital vascular hamartoma; congenital vascular naevus; infantile hemangioma
Parent terms: is a bone benign neoplasm; is a capillary disease; is a hemangioma; is a orbital disease
Child terms with annotated genes: pulmonary venoocclusive disease 2 (1); hemangioblastoma (16); Infantile Capillary Hemangioma (7)
